16S rRNA (guanine(1516)-N(2))-methyltransferase activity
Pseudomonas aeruginosa PAO1, Gene Ontology annotations

Catalysis of the reaction: guanosine(1516) in 16S rRNA + S-adenosyl-L-methionine = N(2)-methylguanosine(1516) in 16S rRNA + S-adenosyl-L-homocysteine + H+.

Identifier: GO:0036308
Parent terms: is a rRNA (guanine-N2-)-methyltransferase activity
Aspect: molecular function
Evidence codes: IBA biological aspect of ancestor; IEA electronic annotation

Genes annotated directly (1):
- PA3680 (ribosomal RNA small subunit methyltransferase J): enables, IEA; IBA
